Curated Gene Ontology annotations of one organism
Evidence codes: IDA direct assay

luciferin monooxygenase activity (molecular function, GO:0045289)
- Luc (Luciferase): enables, IDA PMID:18595733

Organism: Metridia longa
